# PRDM10 (PR/SET domain 10)

Organism: Homo sapiens
Source: ChEA3 tissue library, cervix
Content: genes co-expressed with the factor in samples of this tissue

Co-expressed genes (300):
TFG, ACTR5, ZNF212, UBTF, METTL13, WBP11, DDX23, PES1, PPME1, EIF3B, SF3A1, NMT1, MEN1, DNAJC11, DCAF1, DHX38, HIRA, ZNF77, ATP5MF-PTCD1, VCF1, SSRP1, WASF1, POMGNT2, MICB, WIPI2,
AC004967.7, ZNF777, OTUD5, GOLGA8UP, QRICH1, NLGN3, ZG16B, LYG1, TMEM109, PSMD3, DNAAF5, PHF23, PA2G4, AATF, FXR2, PEX14, UBQLN4, SF3B2, NHLH1, GET3, FOXA1, UBQLN4P1, PELP1, MINAR1, ASS1P12,
URGCP, DDX54, ZSWIM3, U2AF2, AC112497.1, IMPDH1, CDK16, WBP1LP2, DHX9, HECTD3, IGLV5-52, ULBP3, PEX5, PRICKLE3, CHCHD6, SART1, CTD-2302E22.5, TMCC2, FAM222B, ELK1, CTRL, BCL9, TEAD4, ITPA, SUPT5H,
OTX1, KDM1A, FTSJ3, SMARCB1, NONO, TAF5, SCAF4, ATG16L1, CCDC102A, HDGF, SMARCD1, SUV39H1, MKRN2, GPKOW, KRI1, LDB1, UBAP2L, RRP1B, ALG3, TRIP10, SMIM10, ZNF384, FKBPL, DNMT3B, CCNO,
SLC35A2, PDIA4, TBC1D22B, SETD1A, C6orf136, ELAC2, CSTF2, POLDIP3, SGTA, SLC61A1, MLF2, USF2, RP11-381E24.1, CCDC137, RTL8A, HOXC13, CTNNA1, PIERCE1, SPR, IMP4, CHERP, SPATC1L, CCDC86, MRPS26, RBM10,
SMG7, MKRN1, KCNQ4, RNF220, CATSPER3, HEY2, TSLIG3A, FNTB, UBE2O, XRCC6, PPP5C, CFL1P5, CAPRIN1, NIPA1, RPIA, MCCC2, THAP4, CCNP, CDIP1, PEMT, AC006011.4, PIP4P1, DOLPP1, NUFIP1, CXXC1,
TSPYL2, PCBD1, NUDT17, PHB1, AKAP1, TGFBRAP1, ISL2, AFG2B, TUFM, ECHS1, TMEM81, TMED1, CARM1, CDK5, KCTD2, GRINA, RNF44, NOC2L, SRM, ATP6V0C, CHRNE, BORCS6, B4GALT3, TLCD3A, RP11-540B6.2,
FGD1, HMG20B, ZSCAN21, PRPS1, CCT3, TAF4, TJAP1, DDX41, PIMREG, RRP9, BUB1B, ZCCHC3, AKAP8, SRRT, SAP130, ZDHHC3, HERC2P10, PLK1, TUBB, SART3, PPP2R5D, RHOV, COX10, ZNF296, AC005077.14,
TRAP1, HNRNPA1P59, ABCF2, NOB1, IDH3B, NOLC1, VANGL1, CITED2, IQSEC2, ACVR1B, AC145212.2, GTF3C2, ZIC2, UBE2M, SMYD5, DAXX, ITPKA, PPP1R26, NR1H2, USP21, PREB, MCU, UTP14A, ENTR1, TATDN2,
RPUSD2, ZNF653, GPR75, PABIR2, MCAT, UBL4A, SURF4, CBX8, C10orf88, RP13-128O4.3, DOHH, ATN1, AC068134.10, HSPBP1, LSM12P1, CMTM1, TOB1, RNF112, GEMIN8P4, USP5, SERPINF2, BARX1, DRD4, TFE3, CDC37,
RPAP1, SAMD1, GLCCI1, ZNF202, CCDC166, HDHD5, TRIM26, SH3BP5L, STBD1, FAM24B, VPS37C, TLX3, SDHAF1, PFDN6, RAP1GAP, AP1S1, CD276, CIMAP1C, PLEKHA8P1, RP11-321N4.5, PODXL2, GALR2, ALKBH4, KCNH4, TSR2,
SIX2, PRPF19, AUH, TUBG1, LMAN2L, FSCN1, CIAO1, CDC20, ZNF768, C1QL1, CLPTM1, GBF1, DUSP9, MTA2, PKM, CNOT11, KCND1, SPIN2B, MED14, PQBP1, SCARB1, MRPL10, RTN4R, PELO, MIF
